Organism: Homo sapiens
Source: Enrichr library Tabula Sapiens
Set type: marker genes of a cell type
Resource: https://tabula-sapiens-portal.ds.czbiohub.org/

Genes (100):
RPL36 RPL18 RPS15A RPL32 RPL34 MYL12A RPL3 CCL5 B2M RPL9 RPS3 MT-ND3 RPL30 RPS29 PFN1 RPL39 RPS23 CCL4 RPL19 RPS19 RPS3A RPL14 RPS2 PTPRC UBA52
RPS21 HLA-B TSC22D3 RPL26 RPS6 ZFP36L2 HMGB1 RPS27A RPLP2 RPS14 RPL18A GZMA RPS24 RPS16 RPS4X CALM1 ATP5F1E H3-3B PTMA SH3BGRL3 RPS18 RPL37 TPT1 RPL21 RPL29
BTG1 RPL37A RPS27 MT-ATP6 RPS13 MT-ND2 MT-ND4L GNLY RPS7 MT-ND1 EIF1 ACTG1 RPL41 HLA-A RPL13A MT-ND4 RPS28 RPL5 RPL6 RPL35 HLA-E S100A4 CD2 MT-CO2 RPL35A
EEF1A1 RPL12 TMSB4X FAU DDX5 RPS26 RPL27A TXNIP TMSB10 MT-CO3 RPS15 FOS RPLP1 RPL7A RPS8 RPS9 IL7R RPL28 MT-ND5 MT-CYB CXCR4 MT-ND6 IL32 RPL11 MT-CO1

Gene list: Kidney-cd8-positive, Alpha-Beta T Cell
